Organism: Mus musculus
Source: Alliance of Genome Resources disease annotations
Evidence codes: IEA electronic annotation; TAS traceable author statement

Associated genes (1):
- Smpx: implicated, TAS (Smpx<em1Jgao>) PMID:34722533; TAS (Smpx<em2Jgao>) PMID:34722533 | implicated via orthology, IEA based on SMPX (Hsa)

Disease: X-linked deafness 4
An X-linked nonsyndromic deafness characterized by progressive hearing loss with postlingual onset and earlier onset in males compared to females that has material basis in mutation in the SMPX gene on chromosome Xp22.12.
Identifier: DOID:0111735
Synonyms: Deafness, Nonsyndromic Sensorineural Progressive 6; DFN6; DFNX4; HEARING LOSS, X-LINKED 4; progressive X-linked deafness 6
Parent terms: is a X-linked nonsyndromic deafness
